Organism: Mus musculus
Source: Mouse Genome Informatics, Mammalian Phenotype annotations of single-gene genotypes

Genes whose perturbation gives this phenotype (17):
- Bcam (basal cell adhesion molecule): Bcam<tm1Ics>/Bcam<tm1Ics> PMID:18032551
- Gnas (GNAS complex locus): Gnas<tm1Lsw>/Gnas<+> PMID:10712433
- Prep (prolyl endopeptidase): Prep<Gt(RRM213)Byg>/Prep<+> PMID:19564876
- Gcgr (glucagon receptor): Gcgr<tm1Mjch>/Gcgr<tm1Mjch> PMID:12552113
- Mc4r (melanocortin 4 receptor): Mc4r<Pkcp>/Mc4r<+>
- Adora2a (adenosine A2a receptor): Adora2a<tm1Map>/Adora2a<tm1Map> PMID:9262401
- Il1r1 (interleukin 1 receptor, type I): Il1r1<tm1Imx>/Il1r1<tm1Imx> PMID:16644674
- Tnf (tumor necrosis factor): Lta/Tnf<tm1Eug>/Lta/Tnf<tm1Eug> PMID:16406654
- Bbs2 (Bardet-Biedl syndrome 2): Bbs2<tm1Vcs>/Bbs2<tm1Vcs> PMID:15539463
- Wdr11 (WD repeat domain 11): Wdr11<Gt(Ayu21-KBW205)Imeg>/Wdr11<Gt(Ayu21-KBW205)Imeg> PMID:29263200; Wdr11<Gt(Ayu21-KBW205)Imeg>/Wdr11<+> PMID:29263200
- Gaa (glucosidase, alpha, acid): Gaa<tm1Vdp>/Gaa<tm1Vdp> PMID:15674828
- Lta (lymphotoxin A): Lta/Tnf<tm1Eug>/Lta/Tnf<tm1Eug> PMID:16406654
- Snap25 (synaptosomal-associated protein 25): Snap25<tm1.1Bark>/Snap25<tm1.1Bark> PMID:26195742
- Mity: Mity/Mity<+>
- Rb1 (RB transcriptional corepressor 1): Rb1<tm1Brd>/Rb1<+> PMID:12584165
- bgby: bgby/bgby
- Pnpla2 (patatin-like phospholipase domain containing 2): Pnpla2<tm1Rze>/Pnpla2<tm1Rze> PMID:16675698

Phenotype: increased body mass index
greater than normal average of a measure of weight for height
Identifier: MP:0006087
Synonyms: increased BMI
Parent terms: is a abnormal body mass index
